Gene list: pronephric podocyte
Species: Danio rerio
Database: FishEnrichr library Phenotype GeneRIF Predicted zscore
Set type: genes predicted for the term from their co-expression with genes already linked to it

Genes (59):
ajuba, amotl2a, arf1, calcrla, cav1, ccdc80, cd2ap, cdh1, cldnk, crabp2b, creb3l2, crispld2, ctnna1, cxcl18b, cyp1c1, dpt, dvl2, ednraa, ehd1b, f10, fgfr1a, foxc1a, foxc1b, fzd7b, gata5,
igf2b, ism1, itga5, jdp2b, jupa, kank2, kdm6bb, klf4, krt8, ltbp3, mmp14a, mmp2, mvp, net1, osr1, p4ha2, pard6gb, plod1a, plxnb2a.1, porcnl, prdm5, ptges, rock2a, ror2, sdc4,
spry4, stat3, tbx18, tcf21, tgfb3, urp1, vegfaa, wls, yap1
